Organism: Mus musculus
Source: MSigDB 2026.2.Mm, Mammalian Phenotype Ontology

Members (8):
- Cyld (CYLD lysine 63 deubiquitinase)
- Fas (Fas cell surface death receptor)
- Il2rg (interleukin 2 receptor, gamma chain)
- Irak3 (interleukin-1 receptor-associated kinase 3)
- Nlrp6 (NLR family, pyrin domain containing 6)
- Nod2 (nucleotide-binding oligomerization domain containing 2)
- Pten (phosphatase and tensin homolog)
- Pycard (PYD and CARD domain containing)

Gene set: MP_ENLARGED_PEYER_S_PATCHES
increased size of the protruding lymphoid tissue located on the mucosa of the small intestine that is composed of densely packed B cell follicles
Exact source: MP:0008136
